GO Biological Process Annotations 2025
Organism: Homo sapiens
Source: Harmonizome
curated annotations of genes with biological processes

ARL13B (substrate-independent telencephalic tangential interneuron migration; The directional movement of tangentially migrating interneurons that are not guided by attaching to extracellular substrates. (Gene Ontology, GO_0021843))
ALOX15, CD160, SAMSN1, TNFRSF14, TRIM27 (negative regulation of adaptive immune response; Any process that stops, prevents, or reduces the frequency, rate, or extent of an adaptive immune response. (Gene Ontology, GO_0002820))
EDNRB, LRRK2, MAP3K13 (regulation of neuron maturation; Any process that modulates the frequency, rate or extent of neuron maturation, the process leading to the attainment of the full functional capacity of a neuron. This process is independent of morphogenetic change. (Gene Ontology, GO_0014041))
FPGS, GGH (tetrahydrofolylpolyglutamate metabolic process; The chemical reactions and pathways involving tetrahydrofolylpolyglutamate, a folate derivative comprising tetrahydrofolate attached to a chain of glutamate residues. (Gene Ontology, GO_0046900))
PAOX (putrescine catabolic process; The chemical reactions and pathways resulting in the breakdown of putrescine, 1,4-diaminobutane; putrescine is the metabolic precursor of spermidine and spermine. (Gene Ontology, GO_0009447))
PNPO, PSAT1 (vitamin B6 biosynthetic process; The chemical reactions and pathways resulting in the formation of any of the vitamin B6 compounds; pyridoxal, pyridoxamine and pyridoxine and the active form, pyridoxal phosphate. (Gene Ontology, GO_0042819))
PHOX2B (lateral line nerve development)
SLC25A2, SLC25A29, SLC7A1, SLC7A2, SLC7A6 (ornithine transport; The directed movement of ornithine, 2,5-diaminopentanoic acid, into, out of or within a cell, or between cells, by means of some agent such as a transporter or pore. (Gene Ontology, GO_0015822))
EGR1 (glomerular mesangium development)
PARK7 (guanine deglycation)
MYO9B, RHOA, ROBO1, SLIT2, SLIT3 (Roundabout signaling pathway; A series of molecular signals initiated by the binding of a SLIT protein to a Roundabout (ROBO) family receptor on the surface of a target cell, and ending with regulation of a downstream cellular process, e.g. transcription. (Gene Ontology, GO_0035385))
KYNU (response to vitamin B6; Any process that results in a change in state or activity of a cell or an organism (in terms of movement, secretion, enzyme production, gene expression, etc.) as a result of a vitamin B6 stimulus. Vitamin B6 encompasses pyridoxal, pyridoxamine and pyridoxine and the active form, pyridoxal phosphate. (Gene Ontology, GO_0034516))
AMDHD2, GNPDA1, GNPDA2, NAGK, NPL, RENBP (N-acetylneuraminate catabolic process; The chemical reactions and pathways resulting in the breakdown of N-acetylneuraminate, the anion of 5-(acetylamino)-3,5-dideoxy-D-glycero-D-galacto-non-3-ulosonic acid. (Gene Ontology, GO_0019262))
AZU1, DAO, ELANE, TREM1, TTF2 (neutrophil-mediated killing of bacterium)
EEF1A2 (positive regulation of lipid kinase activity; Any process that increases the frequency, rate or extent of lipid kinase activity, the catalysis of the transfer of a phosphate group, usually from ATP, to a simple or complex lipid. (Gene Ontology, GO_0090218))
SRGAP2, SRGAP2C (pseudopodium assembly; The assembly of a pseudopodium by rearrangement of the actin cytoskeleton and overlying membrane. (Gene Ontology, GO_0031269))
MDK, NFATC3, RTN4 (positive regulation of artery morphogenesis)
RNF4, SENP6, TRAPPC12 (regulation of kinetochore assembly; Any process that modulates the rate, frequency, or extent of kinetochore assembly, the aggregation, arrangement and bonding together of a set of components to form the kinetochore, a multisubunit complex that is located at the centromeric region of DNA and provides an attachment point for the spindle microtubules. (Gene Ontology, GO_0090234))
AMT, GCSH, GLDC (glycine catabolic process; The chemical reactions and pathways resulting in the breakdown of glycine, aminoethanoic acid. (Gene Ontology, GO_0006546))
MYH11, TCAP, TTR (skeletal muscle myosin thick filament assembly; The aggregation, arrangement and bonding together of proteins to form the myosin-based thick filaments of myofibrils in skeletal muscle. (Gene Ontology, GO_0030241))
EDNRB (negative regulation of neuron maturation; Any process that stops, prevents, or reduces the frequency, rate or extent of neuron maturation. (Gene Ontology, GO_0014043))
CLEC4A, HLA-A, HLA-E, TNFSF8 (CD8-positive, alpha-beta T cell activation; The change in morphology and behavior of a CD8-positive, alpha-beta T cell resulting from exposure to a mitogen, cytokine, chemokine, cellular ligand, or an antigen for which it is specific. (Gene Ontology, GO_0036037))
FOXO3, MYOG (positive regulation of muscle atrophy; Any process that activates or increases the frequency, rate or extent of muscle atrophy. (Gene Ontology, GO_0014737))
CHGA, SLC43A1, SLC43A2, SYT4 (negative regulation of amine transport; Any process that stops, prevents, or reduces the frequency, rate or extent of the directed movement of amines into, out of or within a cell, or between cells, by means of some agent such as a transporter or pore. (Gene Ontology, GO_0051953))
ABCB4 (response to fenofibrate)
PLK1 (organelle inheritance; The partitioning of organelles between daughter cells at cell division. (Gene Ontology, GO_0048308))
PEX11A, PEX11B, PEX11G (regulation of peroxisome size; Any process that modulates the volume of a peroxisome, a small, membrane-bounded organelle that uses dioxygen (O2) to oxidize organic molecules. (Gene Ontology, GO_0044375))
FCGR1A, FCGR2A, FCGR2B, FCGR2C, FCGR3B, LOC124905743 (antibody-dependent cellular cytotoxicity; Cytolysis of target cells by natural killer cells, eosinophils, neutrophils, monocytes, or macrophages following engagement of antibodies bound to the target cells by Fc receptors on the effector cells. (Gene Ontology, GO_0001788))
CASP3, CASP6, CASP7 (cellular response to staurosporine; Any process that results in a change in state or activity of a cell (in terms of movement, secretion, enzyme production, gene expression, etc.) as a result of a staurosporine stimulus. (Gene Ontology, GO_0072734))
PPARA, PRKAA1, PRKAA2 (regulation of hepatocyte apoptotic process)
